Gene-disease associations from all sources, text mining included, DisGeNET
Organism: Homo sapiens
Each line gives the genes, then the name.

KCNT1 -> EPILEPTIC ENCEPHALOPATHY, EARLY INFANTILE, 14
ST3GAL3 -> EPILEPTIC ENCEPHALOPATHY, EARLY INFANTILE, 15
TBC1D24 -> EPILEPTIC ENCEPHALOPATHY, EARLY INFANTILE, 16
GNAO1 -> EPILEPTIC ENCEPHALOPATHY, EARLY INFANTILE, 17
SZT2 -> EPILEPTIC ENCEPHALOPATHY, EARLY INFANTILE, 18
GABRA1 -> EPILEPTIC ENCEPHALOPATHY, EARLY INFANTILE, 19
DOCK7 -> EPILEPTIC ENCEPHALOPATHY, EARLY INFANTILE, 23
HCN1 -> EPILEPTIC ENCEPHALOPATHY, EARLY INFANTILE, 24
SLC13A5, C17orf100, ALOX15P1 -> EPILEPTIC ENCEPHALOPATHY, EARLY INFANTILE, 25, WITH AMELOGENESIS IMPERFECTA
KCNB1 -> EPILEPTIC ENCEPHALOPATHY, EARLY INFANTILE, 26
GRIN2B -> EPILEPTIC ENCEPHALOPATHY, EARLY INFANTILE, 27
WWOX -> EPILEPTIC ENCEPHALOPATHY, EARLY INFANTILE, 28
AARS1 -> EPILEPTIC ENCEPHALOPATHY, EARLY INFANTILE, 29
SIK1 -> EPILEPTIC ENCEPHALOPATHY, EARLY INFANTILE, 30
DNM1, CIZ1 -> EPILEPTIC ENCEPHALOPATHY, EARLY INFANTILE, 31
KCNA2 -> EPILEPTIC ENCEPHALOPATHY, EARLY INFANTILE, 32
EEF1A2 -> EPILEPTIC ENCEPHALOPATHY, EARLY INFANTILE, 33
SLC12A5 -> EPILEPTIC ENCEPHALOPATHY, EARLY INFANTILE, 34
ITPA -> EPILEPTIC ENCEPHALOPATHY, EARLY INFANTILE, 35
ALG13 -> EPILEPTIC ENCEPHALOPATHY, EARLY INFANTILE, 36
FRRS1L -> EPILEPTIC ENCEPHALOPATHY, EARLY INFANTILE, 37
ARV1 -> EPILEPTIC ENCEPHALOPATHY, EARLY INFANTILE, 38
GUF1 -> EPILEPTIC ENCEPHALOPATHY, EARLY INFANTILE, 40
SLC1A2 -> EPILEPTIC ENCEPHALOPATHY, EARLY INFANTILE, 41
CACNA1A -> EPILEPTIC ENCEPHALOPATHY, EARLY INFANTILE, 42
GABRB3 -> EPILEPTIC ENCEPHALOPATHY, EARLY INFANTILE, 43
UBA5, NPHP3-ACAD11 -> EPILEPTIC ENCEPHALOPATHY, EARLY INFANTILE, 44
GABRB1 -> EPILEPTIC ENCEPHALOPATHY, EARLY INFANTILE, 45
GRIN2D -> EPILEPTIC ENCEPHALOPATHY, EARLY INFANTILE, 46
FGF12 -> EPILEPTIC ENCEPHALOPATHY, EARLY INFANTILE, 47
AP3B2, CPEB1-AS1 -> EPILEPTIC ENCEPHALOPATHY, EARLY INFANTILE, 48
DENND5A -> EPILEPTIC ENCEPHALOPATHY, EARLY INFANTILE, 49
SPTAN1 -> EPILEPTIC ENCEPHALOPATHY, EARLY INFANTILE, 5
CAD -> EPILEPTIC ENCEPHALOPATHY, EARLY INFANTILE, 50
MDH2 -> EPILEPTIC ENCEPHALOPATHY, EARLY INFANTILE, 51
SCN1B -> EPILEPTIC ENCEPHALOPATHY, EARLY INFANTILE, 52
SYNJ1 -> EPILEPTIC ENCEPHALOPATHY, EARLY INFANTILE, 53
HNRNPU -> EPILEPTIC ENCEPHALOPATHY, EARLY INFANTILE, 54
PIGP -> EPILEPTIC ENCEPHALOPATHY, EARLY INFANTILE, 55
YWHAG -> EPILEPTIC ENCEPHALOPATHY, EARLY INFANTILE, 56
